# endolysosome

Organism: Homo sapiens
Source: miEAA, miRPathDB GO Cellular component mature

microRNAs (3):
hsa-miR-30a-5p hsa-miR-34a-5p hsa-miR-92a-3p
